GO term: sinapoyl spermidine:sinapoyl CoA N-acyltransferase activity
Species: Arabidopsis thaliana
Database: Gene Ontology annotations
Description: Catalysis of the transfer of a sinapoyl group to a nitrogen atom on a sinapoyl spermidine molecule resulting in the formation of a disinapoyl spermidine derivative.
Identifier: GO:0080089
Parent terms: is a acyltransferase activity, transferring groups other than amino-acyl groups
Aspect: molecular function
Evidence codes: IDA direct assay

Genes annotated directly (1):
- SDT (spermidine disinapoyl acyltransferase): enables, IDA PMID:19168716
